Organism: Homo sapiens
Source: Probes & Drugs

Targets (6):
- DNAB: biochemical pActivity 4.23
- FFP: biochemical pActivity 4.65
- FTL (ferritin light chain): biochemical pActivity 4.85
- L3MBTL1 (L3MBTL histone methyl-lysine binding protein 1): biochemical pActivity 4.8
- RAD51 (RAD51 recombinase): biochemical pActivity 6.26
- RORC (RAR related orphan receptor C): biochemical pActivity 4.65

Compound: PD233810
